# autosomal dominant intellectual developmental disorder 1

Organism: Xenopus laevis
Source: Alliance of Genome Resources disease annotations
Evidence codes: IEA electronic annotation

An autosomal dominant intellectual developmental disorder that has material basis in an autosomal dominant mutation of the MBD5 gene on chromosome 2q23.1.

Associated genes (2):
- mbd5.L (methyl-CpG binding domain protein 5 L homeolog): implicated via orthology, IEA based on MBD5 (Hsa)
- mbd5.S (methyl-CpG binding domain protein 5 S homeolog): implicated via orthology, IEA based on MBD5 (Hsa)

Identifier: DOID:0070031
Synonyms: autosomal dominant mental retardation 1; autosomal dominant non-syndromic intellectual disability 1; intellectual disability, autosomal dominant 1; MBD5 associated neurodevelopmental disorder; MBD5-related condition; MRD1
Parent terms: is a autosomal dominant intellectual developmental disorder
